# organic acid transport

Organism: Sus scrofa
Source: Gene Ontology annotations
Aspect: biological process
Evidence codes: IEA electronic annotation

The directed movement of organic acids, any acidic compound containing carbon in covalent linkage, into, out of or within a cell, or between cells, by means of some agent such as a transporter or pore.

Genes annotated directly (1):
- SLC16A6 (solute carrier family 16 member 6): involved in, IEA

Further genes annotated to more specific terms (217):
LLGL2, SLC1A7, ABCC5, ABCC3, NOS2, PLA2G2E, GJA1, SLC27A3, SLC10A3, SLC1A6, LRRC8E, SLC6A12, PLA2G5, FABP1, A0A8W4FIG0, SLC25A45, ABCD1, SLCO4A1, ABCD3, SLC25A11, SLC16A8, SLC25A13, SLC13A2, SLC10A1, SLC16A11,
SLC38A11, PLA2G2A, SLC7A4, TSPO2, SLC38A3, SLC25A15, ABCC10, SLC3A1, MPC1, SLCO3A1, LOC100511343, MFSD2A, SLC16A3, SLC38A6, FABP6, SLC26A7, SLC6A14, PLA2G3, SLC51A, CPT1A, SLC7A10, SLCO2B1, RBP2, SLC16A5, SLC1A2,
PLA2G2D, SFXN1, ABCB11, SLC25A10, SLC25A22, SLC26A5, LOC100156775, SLC26A10, BDKRB2, LRRC8B, SLC23A1, TTYH3, BEST1, LOC100156854, SLC16A4, A0A5G2R3N8, SLC16A9, ABCC11, SLC43A1, SLC16A10, SLC6A17, SLC25A1, TMEM44, ACE2, NMUR2,
SLC38A4, SLC36A1, SLC25A20, SLC38A2, SLC1A5, SLC17A7, SLC36A3, SLC7A11, SLC16A1, SLC6A13, SLC7A8, MFSD12, PNPLA8, ARL6IP5, VPS54, SLC6A7, MPC1L, ABCD2, PLA2G10, SLC1A3, PLA2G1B, FABP4, SLC17A8, SLC35D2, SLC7A3,
SLC10A2, SLC22A2, SLC22A6, SLC26A4, SLC36A2, SLC2A1, SLC25A12, SLC5A12, SLC6A8, SLC46A1, CPT1B, SLC38A8, SLC17A5, LOC100522735, SLC38A10, PLA2G2C, SLC6A6, Q15B89, LEP, SLC7A13, PLA2G12A, FABP5, SLC17A6, SLC27A1, SLC38A7,
SLC35G1, FABP2, SLC15A4, ABCG2A, SLC26A8, SLC6A11, SLC22A1, OC90, SLC43A2, SLC66A1, SLC13A5, SLC7A2, LOC100523609, ABCC6, SLC26A6, SLC1A4, LRRC8A, P04416, SLC27A4, MPC2, SLC38A5, SLC16A12, SLC16A14, SLC6A5, ACSL1,
PROCA1, SLC26A1, APOE, CPT2, LRRC8D, UCP2, SLCO2A1, SLC5A8, SLC7A1, TTYH2, LOC100523732, SLC6A1, SLC16A13, GOT2, RBP1, FABP3, SLC22A7, LOC145303668, PLA2G2F, FABP7, PPARD, SLC36A4, ABCC2, SLC26A9, LOC100628233,
KCNK1, LRP2, SLC38A1, ABCD4, SLC26A2, SLC5A6, ACE, SLC25A38, SLC51B, SLC35D1, CLN3, SLC27A6, SLC25A44, RPS6KB1, CTNS, SLC32A1, A0A8W4FH83, SLC1A1, PLA2G12B, SLC25A21, SLCO1C1, SFXN2, SLC22A8, SLC22A11, SLC6A20,
SLC38A9, DRD3, SLC6A15, PSAP, CRABP2, SLC22A13, SLC23A2, A0A287B9U4, SLC27A5, SLC10A4, SLC25A26, SLC16A7, SLC10A6, DRD4, ABCC1, SLC26A3, SFXN3

Identifier: GO:0015849
Parent terms: is a transport
Child terms with annotated genes: alkanesulfonate transmembrane transport (4); carboxylic acid transport (218)
